Organism: Homo sapiens
Source: Harmonizome dataset GO Cellular Component Annotations 2015
Set type: cellular component

Genes (40):
- BOP1 (BOP1 ribosomal biogenesis factor)
- DCAF13 (DDB1 and CUL4 associated factor 13)
- FBL (fibrillarin rRNA 2'-O-methyltransferase)
- FCF1 (FCF1 rRNA-processing protein)
- FTSJ3 (FtsJ RNA 2'-O-methyltransferase 3)
- HEATR1 (HEAT repeat containing 1)
- IMP3 (IMP U3 small nucleolar ribonucleoprotein 3)
- IMP4 (IMP U3 small nucleolar ribonucleoprotein 4)
- KRR1 (KRR1 small subunit processome component)
- MPHOSPH10 (M-phase phosphoprotein 10)
- NGDN (neuroguidin)
- NOC4L (nucleolar complex associated 4 homolog)
- NOL6 (nucleolar protein 6)
- NOP14 (NOP14 nucleolar protein)
- NOP56 (NOP56 ribonucleoprotein)
- NOP58 (NOP58 ribonucleoprotein)
- PES1 (pescadillo ribosomal biogenesis factor 1)
- RPF1 (ribosome production factor 1 homolog)
- RPS7 (ribosomal protein S7)
- RPSA (ribosomal protein SA)
- RRP1 (ribosomal RNA processing 1)
- RRP1B (ribosomal RNA processing 1B)
- RRP36 (ribosomal RNA processing 36)
- RRP9 (ribosomal RNA processing 9, U3 small nucleolar RNA binding protein)
- SRFBP1 (serum response factor binding protein 1)
- TBL3 (transducin beta like 3)
- UTP11 (UTP11 small subunit processome component)
- UTP14A (UTP14A small subunit processome component)
- UTP14C (UTP14C small subunit processome component)
- UTP15 (UTP15 small subunit processome component)
- UTP18 (UTP18 small subunit processome component)
- UTP20 (UTP20 small subunit processome component)
- UTP23 (UTP23 small subunit processome component)
- UTP25 (UTP25 small subunit processome component)
- UTP3 (UTP3 small subunit processome component)
- UTP6 (UTP6 small subunit processome component)
- WDR12 (WD repeat domain 12)
- WDR3 (WD repeat domain 3)
- WDR36 (WD repeat domain 36)
- WDR46 (WD repeat domain 46)

Gene set: preribosome
Any complex of pre-rRNAs, ribosomal proteins, and associated proteins formed during ribosome biogenesis. (Gene Ontology, GO_0030684)
Link: http://amigo.geneontology.org/amigo/term/GO:0030684
